Hylopetes sagitta: curated Gene Ontology annotations
Source: UniProt-GOA
Evidence codes: ISS sequence or structural similarity

mitochondrial inner membrane (cellular component, GO:0005743)
- MT-CYB (Cytochrome b): located in, ISS
